# Srsf3 (serine and arginine-rich splicing factor 3)

Organism: Mus musculus
Source: RegNetwork

Targets (5):
Aire C1qbp Cdk9 Srpk1 Srsf1
